Compound: WAY-606575
Species: Homo sapiens
Database: Probes & Drugs

Targets (10):
- ALDH1A1 (aldehyde dehydrogenase 1 family member A1): biochemical pActivity 4.5
- HPGD (15-hydroxyprostaglandin dehydrogenase): biochemical pActivity 4.65
- HSD17B10 (hydroxysteroid 17-beta dehydrogenase 10): biochemical pActivity 4.4
- NFKB1 (nuclear factor kappa B subunit 1): biochemical pActivity 4.9
- NFKB2 (nuclear factor kappa B subunit 2): biochemical pActivity 4.9
- NPC1 (NPC intracellular cholesterol transporter 1): biochemical pActivity 5.55
- RAB9A (RAB9A, member RAS oncogene family): biochemical pActivity 5.55
- RELA (RELA proto-oncogene, NF-kB subunit): biochemical pActivity 4.9
- SMN1 (survival of motor neuron 1, telomeric): biochemical pActivity 4.9
- TSHR (thyroid stimulating hormone receptor): biochemical pActivity 4.5
